Organism: Schizosaccharomyces pombe
Source: PomBase single-locus phenotype annotations

Genes whose perturbation gives this phenotype (1):
- gst3 (glutathione S-transferase Gst3): gst3--378--998 (partial_nucleotide_deletion, Not assayed or wild type, reporter gene assay) PMID:12521310

Phenotype: decreased protein level during cellular response to cadmium ion
A cell phenotype observed in the vegetative growth phase of the life cycle in which the amount of protein measured in a cell during a cellular response to cadmium ions is lower than normal. Total protein or a specific protein may be affected.
Identifier: FYPO:0004124
Synonyms: decreased protein level during cellular response to cadmium; decreased protein level during cellular response to cadmium ion during vegetative growth; reduced protein level during cellular response to cadmium ion
Parent terms: is a decreased protein level during vegetative growth
